# cell cycle progression in M phase: decreased

Organism: Saccharomyces cerevisiae S288C
Source: Saccharomyces Genome Database phenotype annotations

Progression of cells through the M phase of the mitotic cell cycle, the phase in which mitosis occurs.

Genes whose perturbation gives this phenotype (6):
- MNL2 (putative mannosidase MNL2): overexpression, classical genetics, 13.5% shift in cells containing 2C DNA content; large-budded cells contain two clearly separated nuc PMID:11274415
- GVP36 (Gvp36p): overexpression, classical genetics, 11.7% shift in cells containing 2C DNA content; large-budded cells contain two clearly separated nuc PMID:11274415
- RNQ1 (prion domain-containing protein RNQ1): overexpression, classical genetics, 20.0% shift in cells containing a 2C DNA content; large-budded cells contain a single nucleus within PMID:11274415
- SQS1 (Sqs1p): overexpression, classical genetics, 12.5% shift in cells containing a 2C DNA content; large-budded cells contain two clearly separated n PMID:11274415
- POM33 (nucleoporin POM33): overexpression, classical genetics, 14.0% shift in cells containing a 2C DNA content; large-budded cells contain two clearly separated n PMID:11274415
- ERV29 (protein ERV29): overexpression, classical genetics, 15.0% shift in cells containing a 2C DNA content; large-budded cells contain two clearly separated n PMID:11274415
